# autosomal recessive osteopetrosis 2

Organism: Danio rerio
Source: Alliance of Genome Resources disease annotations
Evidence codes: IEA electronic annotation

An osteopetrosis characterized by autosomal recessive inheritance that has material basis in homozygous mutation in the TNFSF11 gene on chromosome 13q14.

Associated genes (1):
- tnfsf11 (TNF superfamily member 11): implicated via orthology, IEA based on TNFSF11 (Hsa), Tnfsf11 (Mmu)

Identifier: DOID:0110943
Synonyms: mild autosomal recessive form of osteopetrosis; OPTB2; osteoclast-poor osteopetrosis; osteopetrosis, mild autosomal recessive form; TNFSF11-RELATED CONDITION
Parent terms: is a autosomal recessive disease; is a osteopetrosis
